Disease: Parathyroid Neoplasms
Species: Homo sapiens
Database: DisGeNET, all sources
UMLS: C0030521
Class: Neoplastic Process

Score 0.3 or more (2):
MEN1, CDC73

Score 0.1 to 0.3 (3):
CTNNB1 CCND1 PTH

Score below 0.1, mostly text-mined (99):
- CASR (calcium sensing receptor)
- RET (ret proto-oncogene)
- CDKN1B (cyclin dependent kinase inhibitor 1B)
- VDR (vitamin D receptor)
- HPT (hypoparathyroidism)
- TP53 (tumor protein p53)
- APC (APC regulator of Wnt signaling pathway)
- BCL2 (BCL2 apoptosis regulator)
- CDKN2B (cyclin dependent kinase inhibitor 2B)
- CHGA (chromogranin A)
- EZH2 (enhancer of zeste 2 polycomb repressive complex 2 subunit)
- FLNA (filamin A)
- PRDM2 (PR/SET domain 2)
- RGS5 (regulator of G protein signaling 5)
- CD274 (CD274 molecule)
- ADRA1A (adrenoceptor alpha 1A)
- ADRA2B (adrenoceptor alpha 2B)
- AR (androgen receptor)
- ATRX (ATRX chromatin remodeler)
- BMI1 (BMI1 proto-oncogene, polycomb ring finger)
- BRS3 (bombesin receptor subtype 3)
- TSPO (translocator protein)
- CASP8 (caspase 8)
- MS4A1 (membrane spanning 4-domains A1)
- CD68 (CD68 molecule)
- CDKN2A (cyclin dependent kinase inhibitor 2A)
- CYLD (CYLD lysine 63 deubiquitinase)
- CYP27B1 (cytochrome P450 family 27 subfamily B member 1)
- EDNRA (endothelin receptor type A)
- EGFR (epidermal growth factor receptor)
- EPHB2 (EPH receptor B2)
- EPOR (erythropoietin receptor)
- ESR1 (estrogen receptor 1)
- G6PD (glucose-6-phosphate dehydrogenase)
- GPR42 (G protein-coupled receptor 42)
- HDAC1 (histone deacetylase 1)
- HIC1 (HIC ZBTB transcriptional repressor 1)
- LEP (leptin)
- LRP5 (LDL receptor related protein 5)
- SMAD3 (SMAD family member 3)
- MDM2 (MDM2 proto-oncogene)
- MKI67 (marker of proliferation Ki-67)
- MLH1 (mutL homolog 1)
- MMP2 (matrix metallopeptidase 2)
- MAPK1 (mitogen-activated protein kinase 1)
- PTPRC (protein tyrosine phosphatase receptor type C)
- RAD51 (RAD51 recombinase)
- RASA1 (RAS p21 protein activator 1)
- RBP3 (retinol binding protein 3)
- REN (renin)
- RNASE1 (ribonuclease A family member 1, pancreatic)
- SFRP4 (secreted frizzled related protein 4)
- SNAP25 (synaptosome associated protein 25)
- SST (somatostatin)
- SSTR4 (somatostatin receptor 4)
- STX1A (syntaxin 1A)
- VAMP1 (vesicle associated membrane protein 1)
- TBX1 (T-box transcription factor 1)
- TG (thyroglobulin)
- TP73 (tumor protein p73)
- UCHL1 (ubiquitin C-terminal hydrolase L1)
- VEGFA (vascular endothelial growth factor A)
- ZFX (zinc finger protein X-linked)
- FZD4 (frizzled class receptor 4)
- SNAP23 (synaptosome associated protein 23)
- LPAR2 (lysophosphatidic acid receptor 2)
- GCM2 (GCM transcription factor 2)
- ADGRG2 (adhesion G protein-coupled receptor G2)
- CIB1 (calcium and integrin binding 1)
- MRPL28 (mitochondrial ribosomal protein L28)
- CXCR6 (C-X-C motif chemokine receptor 6)
- FRS2 (fibroblast growth factor receptor substrate 2)
- SUB1 (SUB1 regulator of transcription)
- RASSF1 (Ras association domain family member 1)
- DKK1 (dickkopf Wnt signaling pathway inhibitor 1)
- LPAR3 (lysophosphatidic acid receptor 3)
- NXT1 (nuclear transport factor 2 like export factor 1)
- KRT20 (keratin 20)
- TET2 (tet methylcytosine dioxygenase 2)
- SDHAF2 (succinate dehydrogenase complex assembly factor 2)
- QRSL1 (glutaminyl-tRNA amidotransferase subunit QRSL1)
- ACKR3 (atypical chemokine receptor 3)
- LGR6 (leucine rich repeat containing G protein-coupled receptor 6)
- ASXL3 (ASXL transcriptional regulator 3)
- ARHGAP24 (Rho GTPase activating protein 24)
- MRGPRX3 (MAS related GPR family member X3)
- MRGPRX4 (MAS related GPR family member X4)
- GPR151 (G protein-coupled receptor 151)
- OXER1 (oxoeicosanoid receptor 1)
- GPRC6A (G protein-coupled receptor class C group 6 member A)
- MRGPRX1 (MAS related GPR family member X1)
- MIR199B (microRNA 199b)
- VN1R17P (vomeronasal 1 receptor 17 pseudogene)
- GPR166P (G protein-coupled receptor 166, pseudogene)
- MIR371A (microRNA 371a)
- MIR372 (microRNA 372)
- LINC-ROR (long independently transcribed non-coding RNA, regulator of reprogramming)
- H3P9 (H3 histone pseudogene 9)
- H3P10 (H3 histone pseudogene 10)
